MP_INCREASED_LIVER_FREE_FATTY_ACIDS_LEVEL
Mus musculus, MSigDB 2026.2.Mm, Mammalian Phenotype Ontology

elevated liver concentrations of the fatty acids which occur in plasma as a result of lipolysis in adipose tissue or when plasma triacyglycerols are taken into tissues

Exact source: MP:0010359

Members (9):
- Acot12 (acyl-CoA thioesterase 12)
- Acsm3 (acyl-CoA synthetase medium-chain family member 3)
- Adck2 (aarF domain containing kinase 2)
- Fads3 (fatty acid desaturase 3)
- Kmt2b (lysine (K)-specific methyltransferase 2B)
- Neu2 (neuraminidase 2)
- Plin5 (perilipin 5)
- Ppa1 (pyrophosphatase (inorganic) 1)
- Sidt2 (SID1 transmembrane family, member 2)
